GO term: negative regulation of transcription regulatory region DNA binding
Species: Homo sapiens
Database: Gene Ontology annotations
Description: Any process that stops, prevents or reduces the frequency, rate or extent of transcription regulatory region DNA binding.
Identifier: GO:2000678
Parent terms: is a negative regulation of DNA binding; is a regulation of transcription regulatory region DNA binding
Child terms with annotated genes: negative regulation of RNA polymerase II regulatory region sequence-specific DNA binding (1)
Aspect: biological process
Evidence codes: ISS sequence or structural similarity

Genes annotated directly (1):
- SOX11 (SRY-box transcription factor 11): involved in, ISS

Further genes annotated to more specific terms (1):
ZNF593
